Organism: Homo sapiens
Source: Gene Ontology annotations
Aspect: molecular function
Evidence codes: IDA direct assay; IEA electronic annotation; IMP mutant phenotype; ISS sequence or structural similarity

Genes annotated directly (6):
- GABRR1: enables, IEA
- GABRA1: contributes to, ISS
- GABBR1: enables, IEA
- GABBR2: enables, IEA
- GABRB2: contributes to, IMP PMID:27789573
- GRID1: enables, IDA (part of negative regulation of synaptic plasticity; occurs in postsynaptic membrane) PMID:38060673

Further genes annotated to more specific terms (17):
GABRA2, GABRA3, GABRA4, GABRA5, GABRA6, GABRB1, GABRB3, GABRD, GABRE, GABRG1, GABRG2, GABRG3, GABRP, GABRQ, GABRR2, GABRR3, GPR156

GO term: GABA receptor activity
Combining with gamma-aminobutyric acid (GABA), and transmitting the signal from one side of the membrane to the other to initiate a change in cell activity. (GABA, 4-aminobutyrate) is an amino acid which acts as a neurotransmitter in some organisms.
Identifier: GO:0016917
Synonyms: 4-aminobutanoate receptor activity; 4-aminobutyrate receptor activity; GABA binding; gamma-aminobutyrate binding; gamma-aminobutyric acid binding; gamma-aminobutyric acid receptor activity
Parent terms: is a transmembrane signaling receptor activity
Child terms with annotated genes: GABA-A receptor activity (19); G protein-coupled GABA receptor activity (3)
